PMC3500769-srep00875-s3.xls-CEBP-Time 0 CEBPA
Homo sapiens, Enrichr library Rummagene transcription factors

Study: PMC3500769
Set type: gene sets mined from supplementary tables of open-access papers
Resource: https://rummagene.com/

Genes (256):
AMHR2 AMPD1 AP4B1 AP4E1 APPBP2 ARFGEF2 ARHGEF18 ARL4D ARNT ATOSA ATP1A1 ATP4A ATP8B4 AXDND1 BCAS1 BCAS2 BCAS3 BCL2L1 BCL2L15 BMP7 BRIP1 CA4 CACNG5 CASQ2 CBLN4
CCN1 CD160 CDC27 CDH13 CDYL2 CELF3 CEP128 CEP350 CHCT1 CHD6 CHEK2 CHURC1 CLTC CNOT2 COP1 COX16 CRNN CSDE1 CTCFL CYP24A1 DCC DCLRE1B DEFB118 DEFB123 DENND2C
DHX32 DHX40 DMXL2 DOK5 DTWD1 DUSP15 EEIG2 ESD EXD2 EYA2 FAM227B FANK1 FGF7 FLG2 FOXA1 FSHB GABPB2 GLDN GNAS GNB5 GON7 GPATCH2 GPHN GPHRA GPHRB
GPRIN2 HAO1 HCK HDC HEATR6 HIF1A HIPK1 HMCN1 HMGCS2 HRNR HTR2A HYDIN ID1 IER5 INTS2 KCND3 KCNJ12 KCNJ18 KCNK13 KDM5B KLHL20 LEMD3 LEO1 LIMA1 LIN7A
LRCH1 LRFN5 LRRC42 LRRN2 LYSMD2 MAB21L3 MACROD2 MAGI3 MAPK6 MAX MBIP MBTPS1 MED13 MIPOL1 MPHOSPH6 MTIF3 MYO5A MYO5C MYOM1 NAV1 NCOA3 NEK7 NEK9 NGF NHLH2
NIBAN1 NLE1 NOTCH2 NPEPL1 NR5A2 NRAS NRXN3 NTNG1 NUCKS1 OLFML3 ONECUT1 PARD6B PARN PCK1 PDE3A PDE4DIP PECAM1 PEX11B PFDN4 PHACTR3 PHLDA3 PHTF1 PHYHIPL PLCG1 PLCG2
PMEPA1 PPM1D PPM1E PRDM15 PRELID3B PREX1 PRKAB2 PRKCH PRMT6 PRR13 PTPN22 PTPRC PTPRT PTRH2 QSOX1 RAB22A RAB29 RAD51C RAE1 RBM38 RDH12 REG4 RELT RGSL1 RIPOR3
RO60 RPS6KB1 RSBN1 RTEL1 S100A10 S100A11 SAMD11 SCG3 SEC14L1 SEC22B SEL1L SHCBP1L SIKE1 SKA2 SLC22A15 SLC25A21 SLC25A24 SLC25A44 SLC27A2 SMG8 SNRPE SPATA17 SPO11 SRGAP1 SSTR1
STX16 STX6 SULF2 SYCP1 SYNE2 SYT6 TARS2 TBX2 TBX4 TCHHL1 TEX14 TEX2 TFAP2C THEM4 TIPE3 TMOD2 TMOD3 TMX4 TOP1 TPR TPX2 TRIM33 TRIM37 TRPM7 TSG101
TSHB TSHR TSHZ2 TSPAN2 TTC6 TTLL9 TUBD1 UEVLD USP14 USP15 USP32 USP50 USP6 USP8 UVRAG VAC14 VANGL1 VAPB VAV3 VMP1 VPS45 WDR72 WDR74 XPR1 ZBP1
ZC3H13 ZDHHC7 ZFYVE26 ZHX3 ZMYND8 ZNF217
